GO term: acidic amino acid transmembrane transporter activity
Species: Sus scrofa
Database: Gene Ontology annotations
Description: Enables the transfer of acidic amino acids from one side of a membrane to the other. Acidic amino acids have side chains with a negative charge at pH 7.3.
Identifier: GO:0015172
Parent terms: is a amino acid transmembrane transporter activity
Child terms with annotated genes: L-glutamate transmembrane transporter activity (14); L-aspartate transmembrane transporter activity (8)
Aspect: molecular function
Evidence codes: IEA electronic annotation

Genes annotated directly (2):
- SLC25A13 (solute carrier family 25 member 13): enables, IEA
- SLC1A3 (solute carrier family 1 member 3): enables, IEA

Further genes annotated to more specific terms (13):
SLC17A6 SLC17A7 SLC17A8 SLC1A1 SLC1A2 SLC1A4 SLC1A5 SLC1A6 SLC1A7 SLC25A12 SLC25A22 SLC38A6 UCP2
